Organism: Homo sapiens
Source: Gene Ontology annotations
Aspect: molecular function
Evidence codes: IEA electronic annotation

Genes annotated directly (1):
- WDR1 (WD repeat domain 1): enables, IEA

GO term: actin severing activator activity
Binds to and increases the activity of a actin severing protein.
Identifier: GO:0000513
Parent terms: is a molecular function activator activity
